Organism: Caenorhabditis elegans
Source: WormEnrichr library Coexpression Predicted GO Biological Process 2018
Set type: genes predicted for the term from their co-expression with genes already linked to it

Genes (30):
- apc-10 (Anaphase-promoting complex subunit 10)
- ari-1.4 (Ariadne domain-containing protein;RBR-type E3 ubiquitin transferase)
- ccnk-1 (Cyclin-like domain-containing protein)
- dscc-1 (Sister chromatid cohesion protein DCC1)
- eri-1 (3'-5' exonuclease eri-1)
- F40F8.11 (NADAR domain-containing protein)
- F44B9.8 (putative replication factor C subunit 5)
- fem-3 (Sex-determination protein fem-3)
- fsn-1 (F-box/SPRY domain-containing protein 1)
- gfl-1 (YEATS domain-containing protein)
- ifet-1 (Translational repressor ifet-1)
- mdt-20 (Mediator of RNA polymerase II transcription subunit 20)
- metl-1 (tRNA (guanine-N(7)-)-methyltransferase)
- mex-6 (Zinc finger protein mex-6)
- nse-4 (Non-structural maintenance of chromosomes element 4)
- orc-5 (Origin recognition complex subunit 5 C-terminal domain-containing protein)
- pgs-1 (CDP-diacylglycerol--glycerol-3-phosphate 3-phosphatidyltransferase)
- plk-1 (Serine/threonine-protein kinase plk-1)
- prp-18 (Pre-mRNA-splicing factor 18)
- psf-1 (putative DNA replication complex GINS protein PSF1)
- psf-2 (putative DNA replication complex GINS protein PSF2)
- psmd-9 (putative 26S proteasome non-ATPase regulatory subunit 9)
- rad-51 (DNA repair protein RAD51 homolog)
- slx-1 (Structure-specific endonuclease subunit SLX1 homolog)
- ssup-72 (RNA polymerase II subunit A C-terminal domain phosphatase ssup-72)
- sun-1 (Sun domain-containing protein 1)
- sut-6 (FHA domain-containing protein)
- tbp-1 (TATA-box-binding protein)
- usp-46 (Ubiquitin carboxyl-terminal hydrolase 46)
- ZC434.4 (Ribosomal RNA-processing protein 7 homolog)

Gene list: nuclear polyadenylation-dependent tRNA catabolic process (GO:0071038)
